Curated gene-disease associations, DisGeNET
Organism: Homo sapiens
Each line gives the genes, then the name.

CPS1 -> Hyperammonemia Due to Carbamoyl Phosphate Synthetase 1 Deficiency
NAGS -> Hyperammonemia, type III
BMPR2 -> Hyperandrogenism
CYP21A2 -> Hyperandrogenism, Nonclassic Type, due to 21-Hydroxylase Deficiency
ARG1, ARNTL -> Hyperargininemia
UGT1A1, IKBKB, NCOR1 -> Hyperbilirubinemia, Neonatal
BLVRA -> Hyperbiliverdinemia
CYP24A1, SLC34A1, KL -> Hypercalcemia, Idiopathic, of Infancy
CYP24A1, SLC34A1 -> Hypercalcemia, Infantile
CYP24A1, SLC34A1 -> Hypercalcemia, Infantile, 1
SLC34A1, CYP24A1 -> Hypercalcemia, infantile, 2
KL -> Hypercalciuria, childhood idiopathic
NPPA, PDYN -> Hypercapnia
BCO1 -> Hypercarotenemia And Vitamin A Deficiency, Autosomal Dominant
BAAT -> Hypercholanemia
BAAT, TJP2, EPHX1 -> Hypercholanemia, Familial
CYP7A1 -> Hypercholesterolemia due to cholesterol 7alpha-hydroxylase deficiency
APOB -> Hypercholesterolemia, familial, due to ligand-defective apolipoprotein B
APOA5 -> Hyperchylomicronemia With Hyperprebetalipoproteinemia, Familial
PIGM -> Hypercoagulability syndrome due to glycosylphosphatidylinositol deficiency
ARHGEF9 -> Hyperekplexia and Epilepsy
KNG1 -> Hyperesthesia
KNG1 -> Hyperesthesia, Tactile
KNG1 -> Hyperesthesia, Thermal
GLRA1 -> Hyperexplexia
FTL -> Hyperferritinemia, hereditary, with congenital cataracts
B2M -> Hypergammaglobulinemia
AMT, GCSH, GLDC -> Hyperglycinemia, Nonketotic, Type I
AMT, GCSH, GLDC -> Hyperglycinemia, Nonketotic, Type II
AMT, GCSH, GLDC -> Hyperglycinemia, Nonketotic, Type III
GCSH -> Hyperglycinemia, Transient Neonatal
CD40, AICDA, UNG -> Hyperimmunoglobulin M syndrome
MVK, HMGCR -> Hyperimmunoglobulinemia D
HADH -> Hyperinsulinemic Hypoglycemia, Familial, 4
INSR -> Hyperinsulinemic Hypoglycemia, Familial, 5
ABCC8, GCK, KCNJ11 -> Hyperinsulinemic hypoglycemia, familial, 1
KCNJ11, ABCC8, GCK -> Hyperinsulinemic hypoglycemia, familial, 2
GCK -> Hyperinsulinemic hypoglycemia, familial, 3
GLUD1 -> Hyperinsulinemic hypoglycemia, familial, 6
SLC16A1 -> Hyperinsulinemic hypoglycemia, familial, 7
